C22orf23 (Homo sapiens): relations recorded in MSigDB transcription factor motif sets

C22orf23 has its expression controlled by ELK1; NRF1.